phragmoplast
Homo sapiens, Harmonizome dataset COMPARTMENTS Text-mining Protein Localization Evidence Scores

Fibrous structure (light microscope view) that arises between the daughter nuclei at telophase and within which the initial partition (cell plate), dividing the mother cell in two (cytokinesis), is formed. Appears at first as a spindle connected to the two nuclei, but later spreads laterally in the form of a ring. Consists of microtubules. (Gene Ontology, GO_0009524)

Set type: cellular component
Association: protein-cellular component associations from automated text-mining of biomedical literature
Measurement: association by text-mining

Genes (54):
TUBGCP4 EXOC6B DCD WDR12 MAP3K4 SNRK DNM1L TUBGCP2 TPX2 TUBA1C KDELR1 CSAD TUBA1A CLASP1 FMN1 NEDD1 CDK1 CSN3 SLC25A16 KIF11 VPS72 MAN1B1 TTL MAP4 ADD1
GZMM SLC6A16 SLC6A9 PSMD4 SLC6A13 BUB3 SLC6A12 NOTCH1 SLC6A14 SLC6A18 SLC6A20 SLC6A17 PTPA SLC6A15 SLC6A11 SLK SLC6A5 SLC6A8 SNAP91 DNAH14 DNAH12 DNAH5 DYNC1H1 TNS1 SLC6A3
DNAH9 BUB1B SLC6A19 PFN4
